Organism: Homo sapiens
Source: Rat Genome Database disease ontology annotations
Evidence codes: IAGP association of genotype and phenotype

Genes annotated directly (1):
- DKC1 (dyskerin pseudouridine synthase 1): IAGP from ClinVar; IAGP from OMIM; IAGP from ClinVar PMID:25741868

Disease: Cataracts, Hearing Impairment, Nephrotic Syndrome, and Enterocolitis 1
An X-linked syndromic disorder that is phenotypically more severe in males than females. Caused by hemizygous or heterozygous mutation in the DKC1 gene on chromosome Xq28.
Identifier: DOID:9000594
Synonyms: CHINE1
Parent terms: is a Cataracts, Hearing Impairment, Nephrotic Syndrome, and Enterocolitis
